Pathway: Cell Cycle Checkpoints
Species: Rattus norvegicus
Database: Reactome, Enrichment Map gene sets
Identifier: 10183737
Note: members projected from human orthologs

Genes (252):
Abraxas1 Adrm1 Ahctf1 Anapc1 Anapc10 Anapc15 Anapc16 Anapc2 Anapc4 Anapc5 Anapc7 Atm Atr Atrip Aurkb B9d2 Babam1 Babam2 Bard1 Birc5 Blm Brca1 Brcc3 Brip1 Btrc
Bub1 Bub1b Ccna1 Ccna2 Ccnb1 Ccnb2 Ccnb2-ps2 Ccne1 Ccne2 Cdc16 Cdc20 Cdc23 Cdc25a Cdc25c Cdc26 Cdc27 Cdc6 Cdc7 Cdca8 Cdk1 Cdk2 Cdkn1a Cdkn1b Cdkn1c Cenpa
Cenpc Cenpe Cenpf Cenph Cenpi Cenpk Cenpl Cenpm Cenpn Cenpo Cenpp Cenpq Cenpt Cenpu Chek1 Chek2 Ckap5 Clasp1 Clasp2 Clip1 Clspn Cop1 Cul1 Dbf4 Dna2
Dsn1 Dync1h1 Dync1i1 Dync1i2 Dync1li1 Dync1li2 Dynll1 Dynll2 ENSRNOG00000066901 Ercc6l Exo1 Fbxw11 Gtse1 H2ax H2bc1 H2bc12 H2bc27 H4c1 Herc2 Hist1h2bc Hist1h2bo Hist1h2bq Hus1 Incenp Itgb3bp
Kat5 Kif18a Kif2a Kif2b Kif2c Knl1 Kntc1 Mad1l1 Mad2l1 Mapre1 Mcm10 Mcm2 Mcm3 Mcm4 Mcm5 Mcm7 Mcm8 Mdc1 Mdm2 Mdm4 Mis12 Mre11 Nbn Ndc80 Nde1
Ndel1 Nsd2 Nsl1 Nudc Nuf2 Nup107 Nup133 Nup160 Nup37 Nup43 Nup85 Nup98 Orc1 Orc2 Orc3 Orc4 Orc5 Orc6 Pafah1b1 Phf20 Pias4 Pkmyt1 Plk1 Pmf1 Ppp1cc
Ppp2ca Ppp2cb Ppp2r1a Ppp2r1b Ppp2r5a Ppp2r5b Ppp2r5c Ppp2r5d Ppp2r5e Psma1 Psma2 Psma3 Psma4 Psma5 Psma6 Psma7 Psmb1 Psmb2 Psmb3 Psmb4 Psmb5 Psmb6 Psmb6l1 Psmb7 Psmc1
Psmc2 Psmc3 Psmc4 Psmc5 Psmc6 Psmd1 Psmd11 Psmd12 Psmd13 Psmd14 Psmd2 Psmd3 Psmd6 Psmd7 Psmd8 Rad1 Rad17 Rad50 Rad9a Rad9b Ranbp2 Rangap1 Rbbp8 Rbx1 Rcc2
Rfc2 Rfc3 Rfc4 Rfc5 Rhno1 Rmi1 Rmi2 Rnf168 Rnf8 Rpa1 Rpa2 Rpa3 Rps27 Rps27a Sec13 Sfn Sgo1 Sgo2 Ska1 Ska2 Ska2l1 Skp1 Spc24 Spc25 Spdl1
Taok1 Top3a Topbp1 Tp53 Tp53bp1 Ubb Ubbl1 Ubc Ube2c Ube2d1 Ube2e1 Ube2s Ube2v2 Uimc1 Wee1 Wrn Xpo1 Ywhab Ywhae Ywhag Ywhah Ywhaq Ywhaz Zfp385a Zw10
Zwilch Zwint
